# Chitosome

Organism: Homo sapiens
Source: Enrichr library Jensen COMPARTMENTS
Set type: proteins located in a subcellular compartment
Resource: http://compartments.jensenlab.org/

Genes (10):
DCT DTNBP1 GPR143 RAB32 RAB38 RAB7A SLC45A2 TH TYR TYRP1
